Organism: Homo sapiens
Source: miEAA, miRTarBase mature

microRNAs (22):
hsa-miR-1-3p, hsa-miR-106b-5p, hsa-miR-1226-3p, hsa-miR-125b-2-3p, hsa-miR-18a-5p, hsa-miR-197-3p, hsa-miR-19a-3p, hsa-miR-19b-3p, hsa-miR-206, hsa-miR-26b-5p, hsa-miR-30a-5p, hsa-miR-30b-5p, hsa-miR-30c-5p, hsa-miR-30d-5p, hsa-miR-30e-5p, hsa-miR-3529-3p, hsa-miR-3668, hsa-miR-371a-3p, hsa-miR-382-3p, hsa-miR-4733-3p, hsa-miR-551b-5p, hsa-miR-613

microRNA set: STX12
